Dendritic cells
Homo sapiens, PanglaoDB

Organ: Immune system
Germ layer: Mesoderm

Canonical markers (116):
ADAM19, ADGRE1, ADGRG5, AIF1, ANXA1, AP1S3, ARG1, ASS1, AXL, BATF3, BTLA, C1orf54, CADM1, CAMK2D, CCL17, CCL22, CCR2, CCR7, CD14, CD163, CD180, CD1A, CD1B, CD1C, CD207,
CD209, CD22, CD28, CD83, CD86, CD8A, CLEC10A, CLEC7A, CLEC9A, CR2, CTSS, CX3CR1, CXCL16, CXCL8, CXCR4, DAB2, DNASE1L3, DPP4, ETV6, FABP4, FCER1A, FCGR2B, FCGR3A, FLT3, FTL,
GPR132, GPR68, HCK, HLA-A, HLA-B, HLA-C, HLA-DMA, HLA-DMB, HLA-DPA1, HLA-DPB1, HLA-DQB1, HLA-DRA, HLA-DRB1, HLA-DRB5, IL6, IRF8, ITGAE, ITGAM, ITGAX, KIT, KMO, LAMP3, LGALS3, LST1, LY75,
LYZ, MACROH2A1, NAAA, NAPSA, NR4A3, P2RY10, PDCD1LG2, PDPN, PLAC8, PLBD1, PPL, PPP1R14A, PTPRC, RAB30, RAB7B, RELB, RNASE6, RYR1, S100A4, S100A8, S100A9, S100B, SCIMP, SEMA4A, SEPTIN6,
SERPINA1, SERPINB9, SIGLEC6, SIRPA, SLAMF7, SLAMF8, SLC11A1, SLURP1, TLR3, TLR9, TRAF1, TREM2, VCAN, VSIG4, XCR1, ZBTB46

Other markers (5):
CXCR3, FGD2, HFE, HLA-DQA1, LILRB2
